Set: PMC5070418 F1
Species: Homo sapiens
Database: Enrichr library PFOCR Pathways 2023
Study: PMC5070418
Set type: genes read from a pathway figure of a published paper
Resource: https://pfocr.wikipathways.org/

Genes (10):
- RYK (receptor like tyrosine kinase)
- TSC1 (TSC complex subunit 1)
- KRAS (KRas proto-oncogene, GTPase)
- NF1 (neurofibromin 1)
- PTEN (phosphatase and tensin homolog)
- ULK1 (unc-51 like autophagy activating kinase 1)
- RICTOR (RPTOR independent companion of MTOR complex 2)
- RHEB (Ras homolog, mTORC1 binding)
- TSC2 (TSC complex subunit 2)
- MTOR (mechanistic target of rapamycin kinase)
